Organism: Caenorhabditis elegans
Source: Gene Ontology annotations
Aspect: biological process
Evidence codes: IEA electronic annotation

Genes annotated directly (3):
- B0524.2 (PNPLA domain-containing protein): involved in, IEA
- D1054.1 (PNPLA domain-containing protein): involved in, IEA
- dhs-4 (Short-chain dehydrogenase/reductase 3): involved in, IEA

GO term: retinol metabolic process
The chemical reactions and pathways involving retinol, one of the three compounds that makes up vitamin A.
Identifier: GO:0042572
Synonyms: retinol metabolism; vitamin A1 alcohol metabolic process; vitamin A1 alcohol metabolism; vitamin A1 metabolic process; vitamin A1 metabolism
Parent terms: is a retinoid metabolic process; is a primary alcohol metabolic process; is a hormone metabolic process; is a olefinic compound metabolic process
